# SRCAP (Snf2 related CREBBP activator protein)

Organism: Homo sapiens
Source: ChEA3 tissue library, brain
Content: genes co-expressed with the factor in samples of this tissue

Co-expressed genes (300):
PRRC2A, KMT2D, POLR2A, SRRM2, RAI1, LENG8, MTCL2, NUMA1, PTPRS, PKD1P1, DDX17, ATN1, PRRC2B, UBA1, SREBF2, LRP1, RP11-958N24.1, WASH5P, CELSR3, PRR12, CIC, INTS1, FASN, CELSR2, NLGN2,
PLXNB2, RP11-1212A22.1, TSSK5P, TTYH3, MGRN1, ZSWIM8, OBSCN, NCOR2, APC2, TNRC18, LLGL1, AGRN, MEGF8, SYNGAP1, PLCG1, GIGYF1, SLC9A3, MPRIP, SBF1, UBR4, IGLON5, PLXNB1, PLEC, ATXN2L, SNRNP70,
PRKCSH, CHD3, GNB1, RUSF1, ANAPC2, HNRNPUL2-BSCL2, SPEG, ZMIZ1, CICP14, ZC3H7B, ARHGAP33, NISCH, ACAP3, PLXNA1, RAVER1, SLC34A3, SELENON, HECTD4, MYO9B, SEC16A, SCAF1, MAZ, TRIO, PACS1, DMPK,
EXOC7, CDC42BPB, ANKRD52, DAB2IP, TAOK2, CLIP2, GRIK5, NEURL4, BAG6, MAPK8IP3, C15orf62, TRIM28, TMEM132A, SEMA6C, CROCC, NDST1, CELF3, TMEM259, CIZ1, PLEKHG5, SYMPK, TNPO2, SGSM2, LDB1, WNK2,
AL034550.1, DCHS1, MICAL3, IDUA, CHERP, TUBGCP6, AP2B1, STRN4, L1CAM, GBF1, TMEM94, PKD1, MINK1, GGT7, MAST1, CCAR2, ADAMTS10, NDOR1, RERE, CPSF1, CALCOCO1, WNK1, PITPNM1, MAST2, NPIPA1,
CNOT12, MT-ND5, SIN3B, GDI1, MAPKBP1, ADD1, MLLT6, ZNF865, ARHGEF2, KIF1A, CAMSAP3, ARHGEF17, U2AF2, GPSM1, GANAB, CNTFR, TRRAP, SKI, SEPTIN3, KDM5C, BLTP2, SUGP2, TSC2, ADGRL1, LMTK3,
WDR6, PRR36, SMG5, ATP2A2, H1-0, KIF21B, BCL9L, SPTAN1, SPTBN2, CUL9, B4GALNT4, CTIF, MATCAP1, HNRNPL, RAPGEF1, RUSC2, PKD1P5, PKD1P6, PHLDB1, SF1, TESK1, NCAM1, ABCA3, ACADVL, ADCY6,
DCTN1, MCF2L, PNPLA6, ARFGAP1, EFNA2, DOT1L, EEF2, TBC1D9B, FBRS, CARM1, TEKTIP1, CEP170B, ISY1-RAB43, CCDC78, MAP4, FADS2, CYP26B1, ZMIZ2, SLC35E2B, CACNG7, HDAC10, MED12, USP20, GNAS, PSAP,
SF3A2, NFASC, CACNA1H, ARHGEF11, KLC2, MYO18A, LAMA5, POM121, PACS2, NFE2L1, IRF2BP1, MAN2C1, CCDC85C, TAF1C, EVI5L, TIMP2, TTBK1, MTSS2, FAM168A, SUN2, PTPN23, FZR1, AKT1, EIF4G2, CARMIL3,
PIP5K1C, LTBP3, NYAP1, SDC3, PPAN-P2RY11, CDH24, DYNC1H1, GRIPAP1, AKAP8L, AC138035.3, FAM131B, BTBD2, GTF2I, TMEM63B, AP2A1, CADM4, RP11-5A19.5, MAP3K12, MIB2, AC138969.4, CLSTN1, CLSTN3, TNXB, ZNF664, ATG2A,
HTT, OBSL1, SHANK1, HERC2P2, MADD, NAV2, KDM6B, NACAD, NYNRIN, APLP2, NRBP2, ARHGAP35, SUN1, NRXN2, RP11-206L10.2, ABCA7, RAB11FIP3, GTF2IP4, ACIN1, UPF1, EIF4G1, LASP1, PIP4K2B, CREBZF, SAMD14,
ANO8, KIF1B, CACNA2D2, GPRIN1, IFT140, IGSF9B, USP19, APP, CNTN2, PTPRF, KSR1, GRK2, USP5, DLG5, AGAP1, GAK, ADGRB2, PPP6R1, SMARCC2, CAPN1, OGFR, ATP1A3, NEO1, SH3PXD2A, NFIX
